# positive regulation of transforming growth factor beta1 activation (GO:1901394)

Organism: Homo sapiens
Source: miEAA, GO Annotations indirect mature

microRNAs (70):
- hsa-miR-3689c
- hsa-miR-4779
- hsa-miR-3689b-3p
- hsa-miR-3153
- hsa-miR-7106-5p
- hsa-miR-195-5p
- hsa-miR-302c-3p
- hsa-miR-103a-3p
- hsa-miR-6885-5p
- hsa-miR-6797-3p
- hsa-miR-4253
- hsa-miR-615-3p
- hsa-miR-6739-5p
- hsa-miR-1233-5p
- hsa-miR-1273h-5p
- hsa-miR-6856-5p
- hsa-miR-939-3p
- hsa-miR-5787
- hsa-miR-15b-5p
- hsa-miR-6780a-5p
- hsa-miR-6791-5p
- hsa-miR-6779-5p
- hsa-miR-6883-5p
- hsa-miR-16-5p
- hsa-miR-15a-5p
- hsa-miR-149-3p
- hsa-miR-6758-5p
- hsa-miR-6508-3p
- hsa-miR-4738-5p
- hsa-miR-6733-5p
- hsa-miR-497-5p
- hsa-miR-6721-5p
- hsa-miR-5189-5p
- hsa-miR-3689a-3p
- hsa-miR-140-3p
- hsa-miR-148b-3p
- hsa-miR-4728-5p
- hsa-miR-30b-3p
- hsa-miR-4292
- hsa-miR-328-5p
- hsa-miR-4697-3p
- hsa-miR-6756-5p
- hsa-miR-612
- hsa-miR-148a-3p
- hsa-miR-24-3p
- hsa-miR-424-5p
- hsa-miR-6862-5p
- hsa-miR-6799-5p
- hsa-miR-6860
- hsa-miR-6778-5p
- hsa-miR-4505
- hsa-miR-6785-5p
- hsa-miR-6731-5p
- hsa-miR-107
- hsa-miR-520f-3p
- hsa-miR-6838-5p
- hsa-miR-6783-5p
- hsa-miR-4726-5p
- hsa-miR-1285-3p
- hsa-miR-6805-5p
- hsa-miR-6089
- hsa-miR-331-3p
- hsa-miR-152-3p
- hsa-miR-8085
- hsa-miR-484
- hsa-miR-4286
- hsa-miR-4640-5p
- hsa-miR-6076
- hsa-miR-6766-5p
- hsa-miR-3187-5p
